# sc (scute)

Organism: Drosophila melanogaster
Source: TFLink, small- and large-scale evidence

Targets (84):
- CG34194 (uncharacterized protein)
- ac (achaete)
- E(spl)m6-BFM (Enhancer of split m6, Bearded family member)
- Grip (Glutamate receptor interacting protein)
- sc (scute)
- tup (tailup)
- Srp54k (Signal recognition particle 54k)
- E(spl)m7-HLH (Enhancer of split m7, helix-loop-helix)
- FucTA (alpha1,3-fucosyltransferase A)
- Polr1D (RNA polymerase I and III subunit D)
- apt-RB
- CG5822
- E(spl)m3-HLH (Enhancer of split m3, helix-loop-helix)
- B-H1 (BarH1)
- Nt5c (5' nucleotidase C)
- Gen (XPG-like endonuclease)
- B4 (B4)
- oc (ocelliless)
- Ctps (CTP synthase)
- CG31650 (uncharacterized protein)
- CG6854
- CG9582 (uncharacterized protein)
- Sox21b (Sox21b)
- CG14755-RA
- msi (musashi)
- Dll (Distal-less)
- sca (scabrous)
- apt (apontic)
- Brd (Bearded)
- ktub (king tubby)
- insb (insensible)
- Kank (kank)
- CG43062-RA
- Not1-RE
- CG12138
- sens (senseless)
- Regnase-1 (Regnase 1)
- elB (elbow B)
- Fie (Fire exit)
- CG1513 (uncharacterized protein)
- rin (rasputin)
- CG14968 (uncharacterized protein)
- CG2841 (uncharacterized protein)
- kn (knot)
- wor (worniu)
- CG15861 (uncharacterized protein)
- Hsp67Ba (Heat shock gene 67Ba)
- fuss (fussel)
- lin-28 (lin-28)
- CG10859 (uncharacterized protein)
- Rcc1 (Regulator of chromosome condensation 1)
- CG11093-RA
- ase (asense)
- gcm (glial cells missing)
- IA-2 (IA-2 protein tyrosine phosphatase)
- Lim3 (Lim3)
- vvl (ventral veins lacking)
- mthl5 (methuselah-like 5)
- CG45071 (uncharacterized protein)
- CG3770 (uncharacterized protein)
- ZnT35C (Zinc transporter 35C)
- CG6923 (uncharacterized protein)
- dar1 (dendritic arbor reduction 1)
- CG6891 (uncharacterized protein)
- pdm3 (pou domain motif 3)
- neur (neuralized)
- stj (straightjacket)
- PAN3 (Poly(A) specific ribonuclease subunit PAN3)
- stj-RB
- CG15628 (uncharacterized protein)
- nvy (nervy)
- CG45218 (uncharacterized protein)
- RluA-1 (RluA pseudouridine synthase 1)
- Lim1 (LIM homeobox 1)
- CG10249-RJ
- Atet (ABC transporter expressed in trachea)
- TP53INP (Tumor protein p53 inducible nuclear protein)
- CG3788 (uncharacterized protein)
- spdo (sanpodo)
- Tm1 (Tropomyosin 1)
- Mccc1 (Methylcrotonoyl-CoA carboxylase 1)
- E(spl)m8-HLH (Enhancer of split m8, helix-loop-helix)
- msi-RB
- Not1 (Not1)
